# myopathy, lactic acidosis, and sideroblastic anemia 1

Organism: Drosophila melanogaster
Source: Alliance of Genome Resources disease annotations
Evidence codes: IEA electronic annotation

A myopathy, lactic acidosis, and sideroblastic anemia that has material basis in homozygous or compound heterozygous mutation in PUS1 on 12q24.

Associated genes (1):
- Pus1 (Pseudouridine synthase 1): implicated via orthology, IEA based on PUS1 (Hsa), Pus1 (Mmu)

Identifier: DOID:0111185
Synonyms: MLASA1; PUS1-RELATED CONDITION
Parent terms: is a myopathy, lactic acidosis, and sideroblastic anemia
